Organism: Drosophila melanogaster
Source: FlyBase gene groups

Tim17 family (TIMM17) (6):
CG1724 Tim17a1 Tim17a2 Tim17b Tim17b1 Tim17b2

Tim23 family (TIM23F) (1):
Tim23

Gene group: Tim23 translocase core subunits (TIMM23C)
Identifier: FBgg0001909
Parent terms: subgroup of Tim23 translocase of inner mitochondrial membrane complex subunits (TIMM23)
Child terms with annotated genes: Tim17 family (TIMM17) (6); Tim23 family (TIM23F) (1)
